# maturation of 5.8s rrna

Organism: Homo sapiens
Source: Harmonizome dataset GO Biological Process Annotations 2015
Set type: biological process

Any process involved in the maturation of a precursor 5.8S ribosomal RNA (rRNA) molecule into a mature 5.8S rRNA molecule. (Gene Ontology, GO_0000460)

Genes (9):
- C1D (C1D nuclear receptor corepressor)
- EXOSC10 (exosome component 10)
- EXOSC4 (exosome component 4)
- MPHOSPH6 (M-phase phosphoprotein 6)
- MTREX (Mtr4 exosome RNA helicase)
- NOL9 (nucleolar protein 9)
- PES1 (pescadillo ribosomal biogenesis factor 1)
- RPF1 (ribosome production factor 1 homolog)
- WDR12 (WD repeat domain 12)

Link: http://amigo.geneontology.org/amigo/term/GO:0000460
